Organism: Homo sapiens
Source: Harmonizome dataset GO Biological Process Annotations 2023
Set type: biological process
Association: gene-biological process associations from curated gene annotations
Measurement: association by literature curation

Genes (22):
- APOE (apolipoprotein E)
- C21orf91 (chromosome 21 open reading frame 91)
- PTPRS (protein tyrosine phosphatase receptor type S)
- NLGN1 (neuroligin 1)
- GRIN3A (glutamate ionotropic receptor NMDA type subunit 3A)
- CAMK1 (calcium/calmodulin dependent protein kinase I)
- CAMK2B (calcium/calmodulin dependent protein kinase II beta)
- MEF2C (myocyte enhancer factor 2C)
- SHANK3 (SH3 and multiple ankyrin repeat domains 3)
- KIF1A (kinesin family member 1A)
- SHANK1 (SH3 and multiple ankyrin repeat domains 1)
- PPFIA2 (PPFI scaffold protein A2)
- NEURL1 (neuralized E3 ubiquitin protein ligase 1)
- SRGAP2C (SLIT-ROBO Rho GTPase activating protein 2C)
- PSEN1 (presenilin 1)
- FOXO6 (forkhead box O6)
- DLG5 (discs large MAGUK scaffold protein 5)
- ARF6 (ARF GTPase 6)
- LLPH (LLP homolog, long-term synaptic facilitation factor)
- CPEB3 (cytoplasmic polyadenylation element binding protein 3)
- TANC2 (tetratricopeptide repeat, ankyrin repeat and coiled-coil containing 2)
- FMR1 (fragile X messenger ribonucleoprotein 1)

Gene list: regulation of dendritic spine development
Any process that modulates the rate, frequency, or extent of dendritic spine development, the process whose specific outcome is the progression of the dendritic spine over time, from its formation to the mature structure. (Gene Ontology, GO_0060998)
Link: http://amigo.geneontology.org/amigo/term/GO_0060998
